Transcription factor: MIER3 (MIER family member 3) (part 1 of 3)
Species: Homo sapiens
Database: TFLink, small- and large-scale evidence

Targets (7957):
UBR1, KDM8, ZRANB3, PCBD1, E2F2, RNASE11, TARBP2, AIFM1, TMEM115, RRP15, CHERP, SDHAF2, NIPSNAP1, TMEM87B, CDKN2B, TOMM20, ALCAM, ATP11A, MRPL45, RING1, TMUB1, C12orf57, GOLPH3, TMED10, MAPDA,
PRDM11, SCAMP2, POLN, FBF1, SRBD1, DHDDS, BUB1B, DNAL1, MLST8, TBX10, FAM184A, RPL5, ZFYVE16, SOX7, PATZ1, IRGQ, SH2B2, SLC39A8, THADA, GALNT10, NEU1, TRIB3, FBXO48, UTP23, TMED2,
NIBAN2, SCGN, TRAPPC9, UBE2K, MPDZ, CFAP263, TNFSF14, MRPL20, RPL22, MARCHF9, DHX40, MTHFS, ARHGAP1, CHMP6, PTTG1IP, EVA1A, RPS21, HMCES, ZNF616, EDC4, OSTF1, OSBPL8, RNF2, S100A16, PHPT1,
DCAF12, CEP76, HCFC1R1, FYN, LAMP3, RNF166, CCR10, RTKN, DUSP1, SULT1A1, ASCC2, RSU1, SMARCD1, ELK3, SH2D5, SWI5, TMEM14C, SNX3, SPIN3, RCC1, SLC17A9, SLC2A10, ZFP41, SLC35G2, LHFPL4,
FRMD8, UROS, ATG16L1, LYSET, NUMA1, ODF2, CCDC171, PTAR1, USP9X, EEF1AKMT2, EXTL1, GBA2, TNRC18, RAB3D, RAB20, INHBA, LMBRD2, UNC13B, GGA1, DIP2C-AS1, VCPKMT, TMEM259, LCAT, CHPF, STXBP1,
OXSM, MRPS28, EPHB4, CEBPG, PRPF8, FAM161B, ZFP30, MLF1, KCNIP3, ZKSCAN5, ASH1L, OGDHL, FAM76B, ITIH3, ZNF556, NPC2, XIAP, EIF2S2, MROH8, RPRM, KRI1, SNRNP25, SLC67A1, SHH, HECTD4,
TNPO1, DRC8, LYSMD1, ZKSCAN4, MANBAL, LRSAM1, MST1, PEG10, GNA11, CHP1, RIOK1, ISG20L2, PROCR, POMK, KIF2A, ANKHD1-EIF4EBP3, INTS11, UPF3A, CFAP68, SMYD5, TMED6, KALRN, CFAP418, TNFRSF21, CYP2U1,
GEMIN5, ZNF816, SYNJ2BP, DLX1, NOA1, ATG101, KIZ, TMEM147, SERTAD2, ENDOG, USP47, ACSF3, HNRNPL, SCFD1, FUT4, METAP1D, AGO3, EIF4G2, MRPS6, KLF16, IFT20, CTNS, ARMC10, TMCO6, RNF19A,
KAT8, BCAS2, SLC5A10, AFMID, DGCR8, PDIA3, AP2B1, SYNJ2BP-COX16, HACD1, FBXW4, EIF1B, TICAM2, C5orf15, GLS2, ACYP2, PRELID2, TMEM37, ARFIP2, POT1, CREG1, PAM16, FPR1, MPND, AGTR1, BRAP,
ATF6, MEF2B, PRMT2IP, P4HB, MYOM1, PAK1IP1, FBXL4, RPS18, F2, SELENOH, ALKBH7, CDKL4, SUGP2, GTF3C4, APOC2, ALDOC, POLR2C, THBS1, SERTAD3, C9orf50, RAD21, GRK6, SYMPK, DCUN1D1, GRAMD4,
RAD9B, TACO1, ZNF391, MIDEAS, TADA3, ATF7IP2, PAN2, CDC6, CCDC83, SQSTM1, KDM3A, FAM228B, DDX19B, CNBD2, DPF1, LCN12, ATE1, FOXO3, QSOX1, SPMIP4, ADGRG6, UCP2, ROBO3, KHK, PSMC1,
ZMIZ2, ZNF225, DPEP1, CCDC61, BBS2, MRPL51, ATXN1L, SMARCA1, SRPRA, EIF1, CEP55, MTRF1, FOSL2, TAF7, RXRB, TMED5, MAP2K6, HSPBP1, TMEM175, MRPL33, PROSER3, IGFL4, FGF7, LASP1, GCLM,
GOT2, ADD3, TMEM150A, CLUL1, C2CD3, VPS72, FBXO38, C1QBP, PLA2G12B, TMX1, SLC34A1, KIF9, UBE2S, TAB3, MOCOS, FBXO28, ARL4D, F11R, GADD45A, RNASEH1, C1QTNF6, SCRIB, ZAP70, RRP9, CEP83,
BDH1, ZNF775, CARS1, RALGAPA2, VPS37B, MFF, ST13, NOL8, GDE1, CDH24, ARHGAP11B, ZNF410, RELCH, ARHGAP21, RAD1, YIPF4, NAPB, CISH, GLYR1, FYCO1, YWHAB, PIGK, POLR2K, ARID2, PHB2,
DCP1A, SNRPB2, STK32B, PTK2B, SYN1, NOMO3, SSR3, DGAT2, OSBP, DNAJB13, CUL1, TTLL9, JAG1, FAM76A, PAXBP1, RHBDD2, GRHPR, LRP6, VCL, NFYC, PGBD1, UQCRB, DDX19A, GMDS, MOB4,
BORA, SSH2, CDHR2, SMU1, FAAH, COMMD3-BMI1, CDPF1, CEP290, PPP6R1, RANBP1, ZNF491, TMEM203, SAP30BP, SUPV3L1, NOXA1, MORN5, VPS51, TARS1, LGALSL, DHX15, LSM4, EPN1, PITX3, RNF13, VSIG10,
RPL36AL, ADCY7, SAXO5, SLF1, WDR25, GATAD2A, ZNF778, ANKRD65, INO80C, MAP4K1, DROSHA, C4orf33, CTU1, MSANTD2, PRICKLE4, ZNF181, TRAPPC11, THOC5, APOH, OGFOD3, NDUFB1, TMEM128, CAMSAP3, ASMTL, TGIF1,
FAM43A, RAD23B, SSH3, ZBTB48, ERCC5, ILF3, PLA2G6, GINS2, MRPL17, KPNB1, CAPN7, TMED3, TLE6, POLDIP3, RRP7A, OGG1, FAM162A, MRPL12, SLC7A6OS, ATP6V1A, ZFPL1, PIERCE1, CLIP1, CD63, CLTC,
GORASP2, ANKZF1, MTURN, EIF3K, MLKL, SMOX, TCTN3, ZNF282, HLA-DMA, MRPS10, USP30, IL5, HLA-A, CLUH, LACTB2, PTTG1, PNKD, ANKRD62, PRDX3, SLC25A5, SLX9, CUX1, NAP1L1, GIN1, SLC44A4,
KBTBD2, KANSL1, ZSWIM9, TUBA1B, TMTC2, RRP12, MIMS1, CCDC30, ABHD14B, MCM4, CLASP1, SAE1, IFT54, SPDL1, GPNMB, NACC1, ATF6B, SARNP, MED24, NR2F1, TSPAN4, RRM1, RPRD1A, C1orf56, KCTD16,
CCNI, CCDC157, MARCHF6, NMRAL1, ALDH9A1, NOC4L, LYRM9, RPS19, SLC25A3, MANSC1, NOL10, ACSS3, SH3BP2, GDF15, HSPA1A, CTTNBP2NL, TAFA5, ITGAE, BARHL1, TBC1D19, RETSAT, ACTR1A, TRIM50, TLCD4, TNFRSF10B,
FOXK2, NDUFC2-KCTD14, LMBRD1, CACNB3, C11orf65, SH3BGRL2, GPR158, SEPTIN9, KRTAP5-7, SGK3, CIAO2A, APP, TNFAIP1, C5AR1, DNAJB12, AFG3L2, SERPINI1, ZC3H4, ZNF787, CLCN2, NDUFA3, ARMC8, HIVEP3, SREK1IP1, TMEM98,
WARS1, CD300LG, MBL2, FBXO45, SCRT1, WNT2B, TDRD10, MAU2, TAF8, SF3B4, DYNC2H1, GUCD1, ZNF888, GOSR1, PAK5, AQP3, MIR1915HG, ZMPSTE24, SIRAL2, ZPR1, BBLN, MOGAT2, PCDHB13, LRRC47, RNF122,
ACOT6, TRUB2, CAPRIN1, WDR35, ZNF587, HRCT1, SLC22A23, ERI1, WDR1, EMG1, CACNB1, DEDD2, TRAPPC6A, TMEM38B, DBNL, KLHL25, CCDC68, LGI4, ATG7, TRIB1, DCLRE1C, CCDC174, DDX31, FRMD3, UBE2D2,
PKN2, RUVBL1, FABP1, SF3B2, JAK2, DUSP28, GOLT1A, TSKU, TOP1, DTX4, PLEKHB2, TMEM169, NR2F2, POLR2J3, QKI, TREH, NFAT5, PNN, DMAC2, MYH9, MRPL42, TP53I3, TEX10, PPM1H, SMIM12,
MED20, NCOA3, SNAPC2, RPS13, COX14, TRPV2, GNL3, TSEN54, SUPT16H, MKLN1, GPN2, ISLR2, ZFHX3, ATAD1, ABITRAM, KCTD14, PKP3, ATPAF1, POLR2E, GVQW3, ABCA6, NCSTN, NOSIP, NUDT4B, TMPRSS3,
ANKEF1, RBM28, SRRT, RBSN, ABCC6, DNTTIP1, TMF1, SARS1, HIRA, NSMCE1, ANKRD6, PRSS27, HS3ST2, EXO5, CARD10, NOTUM, CIRBP, GLI1, CPS1, C19orf47, CARINH, OXNAD1, CYP24A1, RPL3, KYNU,
PCCB, EXOG, CMTR2, RUFY4, PHF21A, MIPOL1, TOR1AIP2, PTHLH, NIT1, RAB5A, RABL2A, GTF3C3, ZNF821, NOTCH2NLA, TMEM212, RBIS, TBCEL, RPL14, ANKRD40, SLC38A3, CCNL1, PPP1R14B, CRPPA, C4orf46, IGFALS,
GPSM1, RPS2, AKAP13, ANAPC4, DCPH1, NAPEPLD, PSMD7, PTPN9, LPIN3, KCNG3, TMEM170A, KLF13, FSIP1, TTYH2, TWNK, CCT7, GCAT, IQSEC1, AHCY, PRPF31, RPL37A, EPS8L1, SH3KBP1, BCAR3, PIGU,
VAT1, POLE, JAML, TTC4, AGPAT3, LRTOMT, MCM5, GPHRB, NOP10, SPEF2, PKM, POLRMT, KIAA0513, TIMELESS, SEMA4G, EAPP, TSPAN9, ZFAT, MYG1, KIF2C, RRAS, SMIM13, SHPK, SERPINA10, MAN2C1,
PSORS1C1, ALG10, PON2, ALAS1, METTL2A, RABAC1, NDUFA10, TIMP3, RAD52, LRRC45, INF2, FOXA3, BCAR1, SOX13, SGMS1, SCOC, BAG2, LRP10, TMEM184A, RPL10A, ORC3, TBC1D23, POLR2H, SIVA1, ZSCAN29,
MRPS30, PTGES3L, KLHDC4, MBD5, COMMD3, PSME3, TMCC2, TRMT61A, SNRPN, TAFA2, GRM2, AFG1L, TSPOAP1, DCLRE1A, WDR77, PALS1, CIP2A, MIPEP, ZNF140, SLC39A11, LYPD3, ZFAND3, RBM5, USP4, ZNF483,
MRPS12, C19orf44, HEXIM1, ARPC4, SAFB2, ATF4, CABLES2, PCM1, WDR70, INO80B-WBP1, PRPF39, DYNC1I1, MOV10L1, PDE5A, ALDH5A1, PHLDB1, NANOS1, RSPH1, MAFF, XPNPEP1, AP3D1, ERLIN2, HEXD, HPCAL1, ADSL,
FRMD5, KNTC1, STK10, TNRC6B, EIF3L, PRDX2, MED27, NT5DC2, GGT7, TYSND1, SLC46A1, IRAK2, FN3KRP, HTR5A, SETBP1, FAH, ZFP62, SSNA1, SMS, C19orf25, RAB3C, TBCB, CDK8, SELENOW, SLC31A2,
SLC44A3, PABPC1L, CCDC107, OGFR, UTP3, HAO2, NAAA, COG5, SKP2, SPECC1, DCP2, ATP2A2, BCL10, OPA3, ELOVL6, FOSL1, ZNF684, BFAR, AKR1A1, FAM135B, GLO1, SNX2, ETS2, UQCRC1, UBE2D3,
LNPEP, INCA1, GOT1, H2BC17, LPP, CAPZA1, LCMT2, PRDX6, OXA1L, ZNF112, HYAL3, VPS33B, LOXL4, RAG1, MED9, DCK, ADAT2, APLP2, R3HDM1, AARSD1, TCIM, BRCC3, H4C1, LRIG1, EIF4H,
METAP2, WDR47, WDR83OS, TICAM1, CCNT2, EYS, PGF, BZW2, ZNF546, LZTS3, WHAMM, MLEC, VPS33A, ESF1, CDKL3, SETD3, ACBD3, MAN1A1, SLC52A2, KLHDC9, TGFA, TRAPPC2B, TMEM208, HASPIN, CRKL,
TYW1B, WSB1, WDFY1, ACVR2B, SIGIRR, ANKRD2, FOXP1, IGFBP3, RANBP6, SKI, ANXA11, MTMR2, FAF2, HTRA2, FARSA, RAB11FIP3, ZHX1, SIL1, TNS3, LRG1, HDDC3, SEC23B, ATPAF2, ZNF599, ARID1A,
SEC13, NFIB, PDE8A, YWHAQ, MYO18A, ARV1, ATF7IP, CDK19, C1QL4, AK2, CCNJ, PROKR1, UFC1, SLC25A19, TMEM18, HIRIP3, ZNRF2, SNX18, VPS25, BIN1, NEURL2, DSTYK, NUDT3, QTGAL, HIC1,
PLA2G4C, WDPCP, REL, C18orf21, HEMK2, RIC8A, AMN, LRRC57, TXNDC11, SULF2, HSCB, MMS19, EXD2, PGLYRP2, RBKS, ARGLU1, HMGB2, CAPS2, PHF19, SEZ6L2, TRAF4, NDUFC1, SRSF10, RALGAPA1, PHF20,
PIGBOS1, CTSD, EME1, NKX2-1, ATAT1, ACAD10, ZFP69B, GCNT1, OSBPL9, LYAR, MPPE1, PKNOX1, RWDD1, EIF1AY, ESPN, PFDN5, TMT1B, BCL2L11, ABAT, SFT2D2, ZNF284, MRPL13, EIF2AK4, RPS17, DYNLT4,
SMIM8, L3MBTL1, GALM, RND2, DEGS1, TMC6, MYO15A, CEP97, GSR, GMPS, HINT3, IL40, INPP5B, CACTIN, ZBTB14, GTF2H5, PHLDB3, ZNF581, ARIH2OS, DR1, RNF114, HIVEP1, PHF14, CCDC124, PUS3,
LFNG, EZR, CALM1, COMMD9, ZNF77, SPINK4, AP3M2, TRAIP, TMEM179B, ITIH2, TRMT11, SYCP2, BRD3OS, SPRED1, SRSF8, BDH2, ASPDH, ITGA2B, PPP2R5B, FRAS1, OVCA2, YPEL3, RABL2B, AP4B1, TMEM179,
FBXO33, PPAN, STX1B, UNKL, CAVIN2, GET3, CNEP1R1, METTL23, PNRC1, GTF3C6, SAA4, PIP5K1A, UBXN4, HM13, LSM5, MAST3, PAFAH1B2, LMAN1L, ORMDL3, COBLL1, HINT1, SPA17, FASTKD1, SRCAP, SUPT20H,
PPP2R5D, TPD52L1, LARP4, SOX6, BICRA, ANKRD11, ZNF395, RGS9, UQCC5, GAK, RPL24, DAPK1, SLC1A5, DBI, DYNLT2B, DDX39B, AAR2, B3GNT2, UBE4A, ISM2, MYH10, PLOD1, TYMP, WDR87, MIEF2,
NUDT17, ATAD2, TMEM126A, CHRNB2, NUP205, BCAP31, DESI1, NR2F6, C6orf89, TFDP2, STKLD1, ERAP1, RPS7, TMEM59L, SIRT4, MAPRE1, ZNF680, FBXW8, ZNF629, RPL17, DPAGT1, WDFY2, TMEM139, CDHR3, ERCC3,
RADX, NSUN5, FBXL9P, FAM234A, EXOC3L1, ESCO2, RSL24D1, RDH14, LTBP3, EXOC4, NSD2, DNER, TP53INP1, SELENOT, UQCRH, SVIL, SMARCA2, EFCAB5, NUF2, RUSF1, FEM1C, DYRK1A, RPS19BP1, KMT2B, EIF4E2,
UBE2H, RB1CC1, ZNF34, UBAP2, TLE3, SP5, MAML3, JUND, LAP3, BRCA1, PYCR1, DHRS4, POFUT3, PTPRS, ASAP2, HMOX2, NCBP2, SLC7A9, GPR156, FN1, CTDNEP1, ANKIB1, ADCY6, ALKBH4, DPCD,
SRC, COPS5, HS3ST3B1, KRR1, ELP1, ZNF761, EHD1, ATP5MF-PTCD1, CENPU, TPH2, PSTK, PSMC6, ACOT11, REX1BD, CYCS, NUP58, MLPH, PBRM1, RBPJ, ERVK3-1, MGST2, OSMR, UFM1, PTPRK, AKAP10,
CHD2, CDKN1A, MAK, TIGD2, MARCHF2, S100A1, NEDD4L, PIPOX, CREB3L3, SMPD4, RTCB, ZFP36L1, PER2, YME1L1, IDH3A, GEN1, POLR2B, ARID3A, FRK, ZNF30, NRAS, IGF2R, PXK, PRPF40A, ANKRD53,
CFAP119, TMEM232, SAXO1, SEPTIN7, INTS6, CHN2, DIDO1, BRD1, ARHGAP24, NAF1, POM121C, SEM1, DPY19L3, ARAF, H3-3A, TGFBR3, LIPA, JMJD1C, SCAP, EMC4, RLF, MAP2K4, GTF2E2, MTIF2, CNTROB,
ZNF765, SREBF1, UNG, PPP2CA, RNF128, SLC13A5, RBM48, VWC2L, RCOR1, LDAH, TRIM65, KBTBD4, CHST3, PSMC2, GPATCH3, FTH1, WWC2, TUBGCP4, ISCU, TINAGL1, DDX5, MSL2, SRP19, ATP1A1, DOC2A,
ZNF286B, ARPC1A, CD55, TLX2, ZNF33A, STX18, BORCS7-ASMT, PPIH, CNN2, SFRP4, KANTR, RPL32, NSFL1C, SEC61G, PLK3, AMPD2, SEC31A, ZNF337, TSEN15, YBEY, TMEM218, PCMTD2, PCGF2, MCM3AP, TTC39A,
POM121, MRPS2, TMEM116, ERMAP, HOXA6, WFIKKN1, AIG1, SLC27A2, FUT6, RAB2B, ZNF596, SLC39A4, NLRC5, MND1, RPL12, E2F3, MDP1, PEX14, B9D1, PTPN2, AKAP3, COX7B, TYW3, RTTN, TRAPPC4,
GABPA, GFM2, CNPY2, ABLIM2, TRMU, NAA40, CDK3, UFSP2, SEC24A, TSR3, SECISBP2L, ZNF184, DHX30, ZDHHC9, GRB2, ZNF165, NEDD4, MMRN1, AHSA1, TRAPPC5, APBA3, PDLIM2, MCMBP, CUL9, EAF1,
FANCC, VSIR, MCOLN1, S100A10, M6PR, POLR1F, SETD2, DEFB121, ARSL, MX1, AMER1, TRAK1, ZFYVE27, PGLS, EGLN2, RPS29, STPG1, CCNK, HLCS, CHKA, PTPA, RNF6, KIAA0319L, KIF23, NDUFA8,
FASN, VPS54, DAXX, ABCB4, CUL7, APTX, HERPUD2, ATP6V0E1, PRR11, CSTF2T, MNT, CFAP96, SLC51B, CACYBP, NUDT1, SUGCT, MPST, SPEN, RNF19B, SLC7A2, CYP4A11, BNIP3L, NKIRAS1, CLASP2, SH3YL1,
TTC16, ZNF182, COX7A2, PPP6C, ATP5PB, NR1D1, TOR1A, CASP8, PEX6, AQR, GTF2H3, VPS50, PIWIL2, DTNA, STARD3NL, SLC2A4RG, MYBL2, CTCF, BBC3, COPS4, RNF130, HELZ, HNF1A, THAP6, TSFM,
CHCHD10, TFAP4, PNO1, MDH1, BRCA2, UPP2, VPS41, CAPG, SERPINF2, CPSF1, KLHL20, EXOC3L4, EEF2KMT, ANAPC2, VCF1, PCGF3, TST, CCDC102B, ITM2B, LIPT2, PCGF1, NPIPB8, MTHFD1L, PROS1, TTC23L,
CLIC4, ENOSF1, ACACB, ERH, ZBTB49, CLDN4, LTBP1, CTNNAL1, SERPINF1, NFE2L1, ZNF286A, NDEL1, LTBR, ERBIN, RIOK2, TAF15, TRIM47, MKKS, CARS2, CEP112, SH3RF1, JADE2, LRRC4C, PABIR2, ZNF256,
MED11, PUM3, TKFC, SKIC2, CASP3, GMNN, ARID3B, CIDEC, MIF, ZNF280A, SPAST, NOPCHAP1, MSRA, PFN1, KXD1, CDC25B, UBXN6, MRRF, TRNP1, ADRM1, RPS27, PTPN12, DLG4, MGST3, TMEM87A,
ZYX, CHIC2, NMRK1, NUCB1, TMEM79, ESPNL, PRR5-ARHGAP8, PGAP2, PAOX, DUSP14, CRAT, SERINC1, CYP4F11, ZNF574, DNAJC11, SNRPD3, MTA1, MTERF3, AFP, BRIX1, CDK6, MUC1, SNAP23, WWC3, IGHMBP2,
ARL6IP5, LSM8, NOC2L, FEM1B, ZNF416, RABGAP1L, CES2, RFX4, MYC, KLHL18, CACNA1D, RRAS2, QNG1, RAB24, COMMD6, ERCC1, RFT1, TPRA1, PPP3CB, SGPP1, ZNF189, PTOV1, WDR83, SEMA3B, NOS3,
SESTD1, PRKD2, UROD, TMEM51, TRIT1, RNF141, SURF2, ZNF646, LRRC28, RPL28, BLOC1S2, LRP1, ING2, TMEM123, PCK1, LSM7, STT3A, CCDC18, UBR4, KIF25, TK2, ARSF, SNX13, POLQ, FBXO4,
GTF2I, IKBKB, ZNF358, ZNF24, GTF2A2, BAHCC1, FBXL13, SNRPD2, EHHADH, ABT1, PEG3, CDCA8, DDX51, MTERF1, DUSP7, CYREN, DDX3X, USP22, CETN3, TCEA1, ZNF253, AK7, ABCA4, FDXR, ZNF770,
LRPAP1, ZNF550, RFFL, IL7, CASC3, MAF, MSI2, PDPR, IL1R1, FMNL2, TTBK2, ANKRD54, PTPN11, BAG4, DNAJB1, ST20, LRRC61, PTBP3, FAT1, CRADD, PIM1, TRIM17, PIKFYVE, RER1, ZNF772,
DNAJC14, KLHDC8B, MAD2L1BP, LNPK, NEURL4, RNF44, FBXW2, SLC30A9, RRP1B, IL23A, CIB1, ANGEL2, FANCA, METTL25B, TSC2, SUN2, TSPAN8, TMA16, ALAD, TLCD4-RWDD3, IRF2BP1, RBMX, MRPL44, ING5, SYNM,
APOC1, SOS1, PSMA3, TUBB2A, F10, TRIR, CASP9, DAG1, EFCAB13, CCDC38, POGZ, ADAM28, NEIL2, HSPB9, PRRC2C, EEFSEC, PMM1, CLGN, TAS1R1, AQP7, DNAJB11, TM9SF4, LRRCC1, CD274, RAB8B,
MADD, ZNF417, MZT1, LRRC41, ELMO1, FAM186A, SHF, RAB3A, DNAL4, DEPDC1, INPP5K, RRP1, NDUFB5, SMAD1, SUMO1, SRP68, U2AF1L4, PDCL, STX3, NDUFA13, MCM2, BTG1, ERP44, ZNF212, YPEL1,
HAUS8, PAFAH2, CCL27, TANC1, SETX, RIGI, JMJD6, MTLN, SWAP70, MSRB1, NRBP1, ZNF207, FLYWCH1, RSRC1, PPP1CB, IGF2BP2, EIF2B5, RAB32, AGPS, EIF4A3, ALG13, PTRHD1, SLC26A6, WNT3, AMZ2,
CDK1, KARS1, MTFR1L, DUSP22, TENT5B, ZNF155, DUSP12, APC, SCG3, IFIT1, EP400, PBX3, CDYL, IRF2BPL, RPL18, RAB4A, DRC7, CSRNP1, RCL1, TTL, MMD, SC5D, UBE2V2, CARM1, ATP6V0B,
DGCR6L, SCAMP1, ZNF790, MRPS33, GEMIN8, ZNF862, RNF169, PIGM, AEBP2, PHF20L1, IER3, PUS7, CBFB, SLC3A2, DNAJC24, LYPD5, SAP30, CTSA, ZBTB42, SLC6A6, NHSL1, RBM19, LGR5, FAM53C, GPS2,
EGLN3, CENPL, ARFRP1, TMEM161B, CAGE1, RNF170, RNASEK-C17orf49, BLOC1S3, SLC25A24, PTPRN, ADGRA3, ATAD5, RMI2, STX16-NPEPL1, ACOT2, USP28, KLB, CDK2, HDAC5, UNC80, DBNDD2, C8B, NGEF, ATIC, ARL6IP6,
PNRC2, VPS53, FLRT3, CCZ1B, ACAP1, RELL2, CREB3L4, FREM1, CCZ1, AFTPH, STMN3, FRS2, MRPL1, TPK1, CLCN7, RAP1A, PRELID1, PLCXD2, MACROH2A2, SYNRG, TMEM256-PLSCR3, CKAP2L, ABCE1, FMO4, ZNF174,
PRXL2B, HMGN4, TRAM1, PTPN4, FITM1, SMNDC1, NHLRC1, DNMT3A, PUF60, PPP1R3C, METTL15, BRD10, EEIG1, GCH1, STOML1, GFM1, CFAP54, IKBKG, NDRG4, SLC30A5, RIN1, RXFP3, DHX29, B3GNT8, OSGEP,
PACSIN3, CCDC144NL, PDIA4, FAM219A, ZNF589, TMEM33, ANP32A, NF1, RNF39, FAM50B, RPS15A, TMEM238, WDR13, TIE1, HMGXB3, EIF5B, MRPS18B, GLIS2, ABLIM3, ADORA2A, AKR1C4, EPS8, ZDHHC18, NCBP1, C16orf86,
RBFOX2, GTSE1, NPDC1, NKX6-3, AASDH, VMP1, GET1, PRIMPOL, FBXO10, UTP4, PDGFRB, SAMD3, HAUS3, PCID2, AUP1, UNC119B, VMA22, LARP1, CATSPERD, CIMIP2C, KMT5C, PLPP3, HAPSTR1, ACADM, ZBBX,
PYROXD1, SENP1, PLEKHG4, ACTR6, SCAI, WWP2, MYLIP, FAM20A, ZNF530, CSTB, PRR14L, BTBD3, SRA1, SLC25A11, SF3B1, ACVR2A, OAT, RPN1, TTF2, ABCB9, RPUSD3, SLC25A34, PER1, UBL7, DHX37,
NBEAL1, OSBPL7, ITPR3, TRIM31, CNNM4, GIT1, SLC26A11, SLC60A1, STXBP4, RMND5A, FBXO34, PLAG1, DNAJC13, AHI1, USP48, ARMC12, SPACA6, PRKCH, MMP11, DNAAF4, TRIM29, PLEKHA1, CTSB, C6orf62, MAGI2,
TMED7, CAPZA2, CHMP4A, ANO10, PYURF, PRDM16, APOA2, PHRF1, ZNF551, DUSP19, NR2E1, GTPBP4, COG2, CCDC93, ZNF706, BRF2, SUPT6H, ASPH, COPS7B, TMED9, BNIP1, UBTD1, TPD52, DDB1, SMYD4,
LRRC49, PCDH1, POC1B-GALNT4, SULT1A2, NPC1L1, EP400P1, MT1E, ZNF317, TCTA, PDCD11, INTS1, ITPRID2, TUBB8, RINT1, MARCHF7, RHOT2, AIFM2, CASD1, STARD4, TYW5, ULK4, TMEM230, SVBP, AGAP3, ZMYM5,
GLRX3, RARA, TOR2A, EVA1B, JOSD1, GBA1, PPT2, RHBDD3, RO60, C4BPB, SEMA4C, JARID2, HACD3, MYOM3, GRWD1, SPTB, DNAJC12, DNAJA1, TOMM7, RRS1, ALG11, POLR2D, MMUT, CELSR3, RPUSD2,
GFAP, LAMTOR2, GDPGP1, SERPINB1, SYDE2, SMARCE1, USB1, DHRS13, UVSSA, AKAP17A, MRPS21, ZNF687, PLEKHG6, HDHD3, ACSL3, ZNF554, APOL1, WASHC5, MCC, DPH1, SET, ANXA7, SSUH2, SEPTIN8, HMMR,
MOGAT3, SP4, DNAJC16, DUSP13B, DOCK11, HGS, ZBTB38, CD80, RCN2, TRABD, HERPUD1, CD8A, NECTIN2, MRPL30, AGK, NDUFC2, RDH11, ASNSD1, CADM2, INO80, CREBL2, MTA2, A1CF, ARHGEF3, TSPYL4,
RB1, TM2D3, KANK1, VOPP1, CRYL1, C10orf90, STK32C, NUP188, ANKLE2, C19orf53, HAMP, DCTN2, MON2, RARS2, SP100, FAM168A, GRSF1, BAZ2B, SCNN1G, RAB14, BUD13, RASGRF1, PIK3R1, DDX56, ZCCHC2,
TMEM45A, LRRC1, TXNL1, C1orf174, POFUT2, PPME1, XPO7, GGPS1, LMBR1, MFN2, SLC19A2, SKAP1, SHBG, PINK1, NMT2, FAM3B, POLR2M, NME1, RRBP1, TENT4B, AP1B1, GLUL, KCNK12, SLC25A10, EBNA1BP2,
INSIG2, EZH1, HNF4A, ZNF230, CRYM, MTG2, MYRF, ENDOV, PTPN1, LRRC14, ACKR2, NMNAT3, SAMTOR, PDCD2, SCAPER, NAA80, CMC4, JAGN1, KCTD18, USP7, STAT4, EVI5L, H2BC14, SH3TC1, IMPA2,
ATF7, USP11, SMARCAL1, FUBP1, ST6GALNAC4, MFNG, SLC35E2A, UBE2O, BOD1L1, OTULIN, MERTK, GOLGA1, CNOT11, RNF40, HNF4G, APOB, DSC2, DIABLO, REV3L, TMPO, RACGAP1, ZFP36L2, MTF2, C1S, RRAGB,
TMTC4, TKT, SLC25A25, HERC5, HYAL4, VARS2, COTL1, SMARCAD1, ZDHHC8, ART5, EPHA3, WDR12, NABP1, ZNF558, ATG5, PLRG1, ACOT9, SAT1, ZNF473, MAPK13, PSMD11, VRK3, MANEAL, NKPD1, ERLEC1,
PRDX5, LARS2, KLHDC2, GADD45B, BCL7C, SPON2, SNX21, PLA2G12A, AGAP1, GPR137C, PDIA5, EXOSC3, NOXO1, LGR4, UIMC1, ACTR10, CYTH1, ATG4C, ZNF398, GFI1, PDE3B, SART3, SLC6A12, C8orf82, ACTMAP,
COX6A1, ERI3, MUTYH, BLVRB, SAMD15, PI4K2A, GMEB2, PRRT1B, SNAPC5, ARMC5, HMG20B, KRTCAP2, NCBP3, RPS20, ATP2B1, PTGR1, GDPD5, RUSC1, WWC1, MDH2, COX8A, METTL9, PPP1R15A, GLUD1, GGH,
ZNF879, PPP1R3E, FZD9, KDSR, DNLZ, BMF, DLC1, RCCD1, UTP11, PRKAA2, NR2C1, PITHD1, CLTCL1, UBE3D, FAM13A, PLXND1, PIGC, SNTB2, FADS1, MRPL54, ALDH3A2, EPS15, TMEM222, NFKBIE, COPS9,
SYNGR2, DYNLRB2, STRN, MARCHF8, TBX6, NOL3, BMS1, CBX8, FAM47E, NSMCE2, BRPF3, FAM227B, ELP6, ZNF514, NELFA, KLHL42, MIA3, USP42, GNB1, KCNC1, SDE2, WNK4, G3BP1, PLK4, SHARPIN,
GARS1, OTUD1, SP6, ZNF37A, COQ4, ZNF90, TIMM44, ZNF658, CSNK1G1, AUNIP, RNF24, PDZK1, SNAPC1, TMEM183A, PRADC1, FASTK, PSD, BAZ1B, RBMS1, ARID1B, MRPL58, LIG4, SGPL1, EID2, ARL14EP,
LYPLA1, PFAS, UBE2A, SPOP, NHLRC2, CPNE1, ATP5MC3, CATSPERG, TMEM41A, TMEM266, VAC14, FILIP1L, SEC22C, MED13, RNASEH2C, ARHGAP4, DNAJC2, RPS9, SNRPA, IER2, MICB, USP54, FNDC3A, ZNF512, NIFK,
MOCS1, MRPL22, DOCK7, INVS, FBXL20, NAXD, ZNF839, AK4, NDUFB6, MCM8, MGAT1, TNFAIP2, ITPR1, IMMP1L, CKS1B, NAT9, CIB2, ZNF267, TMC4, ZNF185, RRAGA, AHDC1, SPIN2B, RPS24, LYZ,
MIGA2, CCDC192, VANGL2, ANKRD13D, PNPLA2, DPH3, ATP5MJ, CDC14A, CD19, CDKN2D, H3C1, DENND1C, CFAP126, PPIG, CHMP4B, GAD1, MIB1, UQCR10, KLC1, DCAF11, MCM6, PPP3R1, ST3GAL3, CDC42, KDM5B,
DOP1B, CTDSP2, PRPF19, SERPINB8, ISY1, DAZAP1, TMEM68, DCTN1, PTPRA, LAPTM4B, SAMD4B, PSMC3, OTUD4, TSGA10, PSD4, SLC35D2, DISP2, TLCD5, ZBED8, SNORC, TEAD4, FBXL6, TATDN1, LIME1, WDR24,
BTBD2, UNC45A, RBBP5, GPR35, TGFBI, DLG5, RASL10B, WDR33, RAMAC, CHMP2A, NICN1, ALKBH6, IQCN, TFRC, SDHA, SMARCD2, DCUN1D5, NFKB1, GDPD1, PDE11A, CFAP52, MAP1LC3B, BICDL1, CREBZF, ZNF224,
MSANTD4, CFHR4, KPNA5, NCOA1, RNASET2, TRMT61B, SLC4A1AP, TMEM167B, ZNF584, TTC3, TERF2IP, CCDC138, SLC25A42, ANG, PAICS, SNRPG, SLC5A3, THG1L, UBASH3B, MINPP1, RUVBL2, SRSF2, NFKBIZ, DIP2B, SVIP,
CEMIP, TXLNA, GSDMD, SCN4A, SMLR1, NOAZFP, CPSF2, TNKS2, RHBDF1, AGO2, TBCC, CALD1, CFAP410, CLDND1, SIAH1, TBCK, CHCHD1, TBC1D2, SBF2, CDC34, LBR, CAAP1, C6orf52, RPS10-NUDT3, ITCH,
PKD1, PSMD3, SMARCA4, SUPT5H, FANK1, SLC47A1, DOHH, RPP25L, IK, RNASEH2B, SLC38A6, NELFB, ZNF69, SPTAN1, BCAM, CEP250, TM4SF1, NSA2, PHF23, PRLHR, PRMT7, BASP1, GPR39, RAB3IL1, WDR43,
TBCCD1, GAREM1, SLC41A3, GOLGB1, SAP30L, BAIAP3, GNAT2, CILK1, GOLGA5, IDH1, GGT1, BIN3, ABCD4, PIM3, CDK11B, FTL, ADH4, PABPC4, RPA1, NAGLU, DSG2, PIGL, IRS1, FARP2, RAP1GAP2,
EAF2, SF3A2, PEX12, MAPRE2, FADS2, RAB5IF, SESN1, ATXN7, PHAF1, RPS3, FYTTD1, SLC38A4, ACSM2B, ALYREF, CCL15, ITSN1, DDX55, TET3, RANBP2, ZBTB45, SEZ6, SANBR, SLCO2B1, PKD1L2, CHORDC1,
CYP4F12, MTARC1, RNF216, PSME2, N4BP2L1, MTCL2, SYF2, CLDN1, ZFAND6, SENP7, HACE1, TMEM108, DYNC1H1, SNX22, ORM2, DDI2, MASP1, STAM2, ORC4, HSP90AA1, WBP2, PDE4D, ABCC3, YIPF3, ZNF664,
DZIP3, SPC25, MYO19, ZBTB40, ARMC9, POLR3K, CCDC159, MRPL27, POLD3, DHDH, SKA3, DKK1, TMX4, NDUFB9, AZIN2, GLI4, EMC3, ASAH1, MTO1, ZNF592, TMEM256, C19orf73, TP53TG5, ZNF579, PEX5
